Synanceia horrida: curated Gene Ontology annotations
Source: UniProt-GOA
Evidence codes: EXP inferred from experiment; IDA direct assay

hyalurononglucosaminidase activity (molecular function, GO:0004415)
- Q801Z8 (Hyaluronidase SFHYA1): enables, IDA (has input hyaluronate) PMID:1567384

extracellular region (cellular component, GO:0005576)
- Q91453 (Stonustoxin subunit beta): located in, EXP PMID:8921306; located in, EXP PMID:1790672
- Q98989 (Stonustoxin subunit alpha): located in, EXP PMID:1790672
- Q801Z8: located in, IDA PMID:1567384

venom-mediated disruption of extracellular matrix in another organism (biological process, GO:0044523)
- Q801Z8: involved in, IDA PMID:1567384
